Gene list: hsa-miR-125a-3p
Species: Homo sapiens
Database: Harmonizome dataset MiRTarBase microRNA Targets
Link: http://mirtarbase.mbc.nctu.edu.tw/php/detail.php?mirtid=MIRT038635
Set type: microRNA
Association: target gene-microRNA associations from low-throughput or high-throughput microRNA targeting studies
Measurement: association by data aggregation

Genes (10):
- GLUL (glutamate-ammonia ligase)
- NUP62 (nucleoporin 62)
- IP6K2 (inositol hexakisphosphate kinase 2)
- P3H1 (prolyl 3-hydroxylase 1)
- ARFGEF1 (ARF guanine nucleotide exchange factor 1)
- TTC8 (tetratricopeptide repeat domain 8)
- PFAS (phosphoribosylformylglycinamidine synthase)
- E2F8 (E2F transcription factor 8)
- ATP6V1B2 (ATPase H+ transporting V1 subunit B2)
- IGF2BP2 (insulin like growth factor 2 mRNA binding protein 2)
